# protein-lysine 6-oxidase activity (GO:0004720)

Organism: Danio rerio
Source: FishEnrichr library GO Molecular Function 2018
Set type: genes annotated to a Gene Ontology molecular function

Genes (9):
loxa, loxl1, loxl2a, loxl2b, loxl3a, loxl3b, loxl4, loxl5a, loxl5b
